dolichyl monophosphate biosynthetic process
Caenorhabditis elegans, Gene Ontology annotations

The chemical reactions and pathways resulting in the formation of dolichyl monophosphate, a phosphorylated dolichol derivative.

Identifier: GO:0043048
Synonyms: dolichyl monophosphate anabolism; dolichyl monophosphate biosynthesis; dolichyl monophosphate formation; dolichyl monophosphate synthesis
Parent terms: is a phospholipid biosynthetic process
Aspect: biological process
Evidence codes: IBA biological aspect of ancestor; IEA electronic annotation; ISS sequence or structural similarity

Genes annotated directly (2):
- F37B12.3 (ditrans,polycis-polyprenyl diphosphate synthase): involved in, IEA; IBA
- srdf-3 (Polyprenal reductase): involved in, IEA; ISS; IBA
